Organism: Mus musculus
Source: Enrichr library MGI Mammalian Phenotype Level 4 2024
Set type: genes associated with a phenotype
Resource: http://www.informatics.jax.org/

Genes (61):
- Abca1 (ATP-binding cassette, sub-family A member 1)
- Actn4 (actinin alpha 4)
- Adm (adrenomedullin)
- Arhgdia (Rho GDP dissociation inhibitor alpha)
- B4galt1 (UDP-Gal:betaGlcNAc beta 1,4- galactosyltransferase, polypeptide 1)
- Bcl2 (B cell leukemia/lymphoma 2)
- Ccni (cyclin I)
- Ccr1 (C-C motif chemokine receptor 1)
- Cd1d1 (CD1d1 antigen)
- Cd2ap (CD2-associated protein)
- Col4a3 (collagen, type IV, alpha 3)
- Col4a4 (collagen, type IV, alpha 4)
- Col4a5 (collagen, type IV, alpha 5)
- Crim1 (cysteine rich transmembrane BMP regulator 1)
- Dkc1 (dyskeratosis congenita 1, dyskerin)
- Fras1 (Fraser extracellular matrix complex subunit 1)
- Gas6 (growth arrest specific 6)
- Gata5 (GATA binding protein 5)
- Glis2 (GLIS family zinc finger 2)
- Gne (glucosamine (UDP-N-acetyl)-2-epimerase/N-acetylmannosamine kinase)
- Golm1 (golgi membrane protein 1)
- Gprc5a (G protein-coupled receptor, family C, group 5, member A)
- Grm1 (glutamate receptor, metabotropic 1)
- Hmox1 (heme oxygenase 1)
- Hprt1 (hypoxanthine phosphoribosyltransferase 1)
- INS
- Itga1 (integrin alpha 1)
- Lbr (lamin B receptor)
- Lcat (lecithin cholesterol acyltransferase)
- Lep (leptin)
- Lepr (leptin receptor)
- Lyn (Lyn proto-oncogene, Src family tyrosine kinase)
- Mafb (MAF bZIP transcription factor B)
- Magi2 (membrane associated guanylate kinase, WW and PDZ domain containing 2)
- Mtss1 (MTSS I-BAR domain containing 1)
- Myh9 (myosin, heavy polypeptide 9, non-muscle)
- Myo9a (myosin IXa)
- Nfe2l2 (nuclear factor, erythroid derived 2, like 2)
- Nos3 (nitric oxide synthase 3, endothelial cell)
- Nphp1 (nephronophthisis 1 (juvenile) homolog (human))
- Nphs2 (nephrosis 2, podocin)
- Pdgfb (platelet derived growth factor subunit B)
- Pdgfrb (platelet derived growth factor receptor, beta polypeptide)
- Pdss2 (prenyl (solanesyl) diphosphate synthase, subunit 2)
- Pik3c2a (phosphatidylinositol-4-phosphate 3-kinase catalytic subunit type 2 alpha)
- Prkdc (protein kinase, DNA activated, catalytic polypeptide)
- Ptgs2 (prostaglandin-endoperoxide synthase 2)
- Tns1 (tensin 1)
- REN
- Ret (ret proto-oncogene)
- Rhpn1 (rhophilin, Rho GTPase binding protein 1)
- Rrm2b (ribonucleotide reductase M2 B (TP53 inducible))
- Tal1 (T cell acute lymphocytic leukemia 1)
- THUMPD3-AS1
- Tk1 (thymidine kinase 1)
- Tnfaip2 (tumor necrosis factor, alpha-induced protein 2)
- Tnfrsf13b (tumor necrosis factor receptor superfamily, member 13b)
- Trpv1 (transient receptor potential cation channel, subfamily V, member 1)
- Umod (uromodulin)
- Vegfa (vascular endothelial growth factor A)
- Wt1 (WT1 transcription factor)

Gene set: Glomerulosclerosis MP:0005264
